# protein localization to Golgi apparatus

Organism: Xenopus tropicalis
Source: Gene Ontology annotations
Aspect: biological process
Evidence codes: IBA biological aspect of ancestor; ISS sequence or structural similarity

A process in which a protein is transported to, or maintained in, a location within the Golgi apparatus.

Genes annotated directly (1):
- arl1 (ARF like GTPase 1): acts upstream of or within, ISS

Genes annotated directly: involved in, IBA (5):
arfrp1, bicd2, optn, paqr3, sys1

Further genes annotated to more specific terms (4):
arl5a arl5b arl5c sorl1

Identifier: GO:0034067
Synonyms: protein localisation in Golgi apparatus; protein localization in Golgi apparatus
Parent terms: is a protein localization to organelle
Child terms with annotated genes: protein retention in Golgi apparatus (1); protein localization to Golgi membrane (3)
